Organism: Candidozyma auris
Source: Gene Ontology annotations
Aspect: molecular function
Evidence codes: IEA electronic annotation

Genes annotated directly (1):
- B9J08_000762: enables, IEA

Further genes annotated to more specific terms (2):
B9J08_005119, B9J08_001354

GO term: RNA polymerase III cis-regulatory region sequence-specific DNA binding
Binding to a specific upstream regulatory DNA sequence (transcription factor recognition sequence or binding site) located in cis relative to the transcription start site (i.e., on the same strand of DNA) of a gene transcribed by RNA polymerase III. The transcribed region might be contain a single gene or a cistron containing multiple genes.
Identifier: GO:0000992
Parent terms: is a cis-regulatory region sequence-specific DNA binding; is a RNA polymerase III transcription regulatory region sequence-specific DNA binding
Child terms with annotated genes: RNA polymerase III type 3 promoter sequence-specific DNA binding (2)
